platelet activation & blood coagulation (M199)
Homo sapiens, Blood transcription modules (Li and others, 2014)

Genes (13):
- GP5 (glycoprotein V platelet)
- SH3BGRL2 (SH3 domain binding glutamate rich protein like 2)
- GP1BB /// SEPT5
- PCSK6 (proprotein convertase subtilisin/kexin type 6)
- TTC7B (tetratricopeptide repeat domain 7B)
- GP1BA (glycoprotein Ib platelet subunit alpha)
- VWF (von Willebrand factor)
- GP6 (glycoprotein VI platelet)
- EGF (epidermal growth factor)
- LY6G6D /// LY6G6F
- PRKAR2B (protein kinase cAMP-dependent type II regulatory subunit beta)
- PROS1 (protein S)
- GP9 (glycoprotein IX platelet)
